# UACA

Organism: Homo sapiens
Source: Harmonizome dataset Pathway Commons Protein-Protein Interactions
Set type: interacting protein
Association: protein-protein associations from low-throughput or high-throughput protein-protein interaction data
Measurement: association by data aggregation

uveal autoantigen with coiled-coil domains and ankyrin repeats.  (NCBI Entrez Gene Database, 55075)

Genes (266):
A2M ABLIM1 ABLIM3 ACTC1 ACTG1 ACTG2 ACTN1 ACTN4 ACTR2 ACTR3 ANKRD28 ANXA2 ANXA6 AP2A1 AP2B1 AP2M1 AP2S1 ARPC1A ARPC2 ARPC3 ARPC4 ARPC5 ATAD3A ATP5F1A BCLAF1
CAD CAMK2D CAPZB CARM1 CBLB CBR1 CCM2L CCT8 CD59 CELSR3 CENPE CFL1 CFL2 CORO1B CORO1C CPSF6 CTTN DAPK3 DBN1 DDX39B DDX5 DDX6 DHX9 DLD DLST
DNAJA2 DST DUT DYNLL1 EEF1A1 EEF1G EEF2 EGFR EIF4A1 EIF4A3 EPPK1 FASN FBXO25 FLII FLNA FLNB FLNC FSCN1 FUS GMFB GOLGA4 GRB2 GRWD1 GSN GSTM1
GSTM3 GSTP1 H1-3 H2AC19 H2BC9 H3C2 H4C6 HADHB HIF1AN HNRNPA1 HNRNPA2B1 HNRNPA3 HNRNPAB HNRNPCL1 HNRNPF HNRNPH1 HNRNPH2 HNRNPK HNRNPL HNRNPR HNRNPU HSP90AB1 HSPA1L HSPA5 HSPA8
HSPB1 HSPD1 HTRA1 ILF3 IMPDH2 IPO7 IQGAP1 ITPR3 JPH1 KRT17 KRT18 KRT5 KRT6C KRT7 KRT8 LIMA1 LMNA LMO7 LRRFIP2 LUC7L2 LUZP1 MAP1A MAP3K3 MATR3 MED14
MPRIP MYH10 MYH14 MYH9 MYL12A MYL6 MYO18A MYO1A MYO1B MYO1C MYO3B MYO6 NEXN NFKBIE NONO NPM1 NRDC NUCLEOLIN PABPC1 PAN2 PAWR PCMT1 PDCD6 PDLIM7 PHGDH
PKM PLEC PLS3 PPIA PPP1CB PPP1R12A PPP1R9B PPP3CA PPP6R3 PRDX1 PRKDC PRMT5 PSMD2 PTBP1 PTPN11 RABEP1 RACGAP1 RAI14 RBBP7 RCC2 REL RNF2 RPL10 RPL12 RPL13A
RPL18 RPL18A RPL21 RPL23 RPL23A RPL24 RPL26 RPL27 RPL27A RPL3 RPL30 RPL31 RPL35A RPL36 RPL4 RPL7 RPLP0 RPLP2 RPS11 RPS13 RPS14 RPS15A RPS16 RPS18 RPS20
RPS23 RPS25 RPS26 RPS28 RPS3 RPS3A RPS5 RPS8 RPS9 RPSA RUVBL1 RUVBL2 S100A6 S1PR5 SACS SAFB SAFB2 SCIN SEC24C SERPINH1 SHC1 SHMT2 SLC25A3 SLC25A4 SMARCA5
SMU1 SNRPA SNRPD2 SOS1 SPECC1 SPECC1L SPTAN1 SPTBN1 SRP14 SRP9 SRSF10 SSBP1 STAMBP SVIL SYNCRIP SYNPO TAOK2 THRAP3 TMOD3 TP63 TPM1 TPM2 TUBA1B TUBA1C TUBA4A
TUBB TUBB3 TUBB4B TUFM UBB UBC UGDH UPF2 USP48 VAV2 VAV3 VCP WDR1 XRCC6 ZBTB4 ZNF676

Link: http://www.ncbi.nlm.nih.gov/gene/55075
